Atomoxetine hydrochloride
Homo sapiens, DSigDB

Evidence: approved drug, PubChem bioassay activity

Targets (3):
- DRD3 (dopamine receptor D3)
- SLC6A2 (solute carrier family 6 member 2)
- TDP1 (tyrosyl-DNA phosphodiesterase 1): Potency 23.715 uM
